Organism: Mus musculus
Source: miEAA, GO Annotations indirect mature

microRNAs (4):
mmu-miR-124-3p, mmu-miR-223-3p, mmu-miR-26a-5p, mmu-miR-362-5p

microRNA set: myoblast fate specification (GO:0048626)
